SNORD3A (Homo sapiens): relations recorded in curated interaction databases

SNORD3A interacts with NOP58 (BioGRID) [PMID 33852194]; NSD1 (BioGRID) [PMID 24412544]; RNA18S5 (IntAct) [PMID 27184079]; RNA28S5 (IntAct) [PMID 27184079]; RNU1-1 (IntAct) [PMID 27184079]; RRP9 (BioGRID) [PMID 26867678]; SIRT7 (BioGRID) [PMID 26867678]; TRIM25 (BioGRID) [PMID 29117863].